Organism: Mus musculus
Source: miEAA, GO Annotations indirect mature

microRNAs (68):
- mmu-miR-10a-5p
- mmu-miR-10b-5p
- mmu-miR-124-3p
- mmu-miR-129-1-3p
- mmu-miR-129-2-3p
- mmu-miR-129-5p
- mmu-miR-136-5p
- mmu-miR-141-3p
- mmu-miR-145a-5p
- mmu-miR-149-5p
- mmu-miR-17-5p
- mmu-miR-1894-3p
- mmu-miR-1896
- mmu-miR-1971
- mmu-miR-1981-5p
- mmu-miR-19b-3p
- mmu-miR-1a-3p
- mmu-miR-200a-3p
- mmu-miR-204-5p
- mmu-miR-211-5p
- mmu-miR-216a-5p
- mmu-miR-216b-5p
- mmu-miR-223-3p
- mmu-miR-23b-3p
- mmu-miR-24-3p
- mmu-miR-26a-5p
- mmu-miR-290a-5p
- mmu-miR-292a-5p
- mmu-miR-301b-3p
- mmu-miR-3064-5p
- mmu-miR-3071-5p
- mmu-miR-3082-5p
- mmu-miR-3085-3p
- mmu-miR-30e-5p
- mmu-miR-324-3p
- mmu-miR-329-3p
- mmu-miR-339-5p
- mmu-miR-340-5p
- mmu-miR-342-3p
- mmu-miR-343
- mmu-miR-3473c
- mmu-miR-3473d
- mmu-miR-34b-5p
- mmu-miR-362-3p
- mmu-miR-425-5p
- mmu-miR-466d-5p
- mmu-miR-466h-5p
- mmu-miR-466i-5p
- mmu-miR-466j
- mmu-miR-466k
- mmu-miR-466l-5p
- mmu-miR-466m-5p
- mmu-miR-466n-5p
- mmu-miR-5119
- mmu-miR-5123
- mmu-miR-5135
- mmu-miR-539-5p
- mmu-miR-592-5p
- mmu-miR-665-3p
- mmu-miR-668-3p
- mmu-miR-669b-5p
- mmu-miR-669m-5p
- mmu-miR-669n
- mmu-miR-674-5p
- mmu-miR-696
- mmu-miR-706
- mmu-miR-7b-5p
- mmu-miR-875-3p

microRNA set: myofibril assembly (GO:0030239)
